Organism: Mus musculus
Source: MSigDB 2026.2.Mm, Mammalian Phenotype Ontology

Members (65):
- Vip (vasoactive intestinal polypeptide)
- Kif1c (kinesin family member 1C)
- Cfap61 (cilia and flagella associated protein 61)
- Csf1 (colony stimulating factor 1 (macrophage))
- Ccdc38 (coiled-coil domain containing 38)
- Lgals3 (lectin, galactose binding, soluble 3)
- Slc14a1 (solute carrier family 14 (urea transporter), member 1)
- Rnf138 (ring finger protein 138)
- Sun1 (Sad1 and UNC84 domain containing 1)
- Sgms1 (sphingomyelin synthase 1)
- Csf1r (colony stimulating factor 1 receptor)
- Knstrn (kinetochore-localized astrin/SPAG5 binding)
- Pithd1 (PITH (C-terminal proteasome-interacting domain of thioredoxin-like) domain containing 1)
- Pld6 (phospholipase D family member 6)
- Nkx2-1 (NK2 homeobox 1)
- Tulp2 (TUB like protein 2)
- Morn2 (MORN repeat containing 2)
- Btbd18 (BTB domain containing 18)
- Fads2 (fatty acid desaturase 2)
- Kpna6 (karyopherin subunit alpha 6)
- Sirt1 (sirtuin 1)
- Ggnbp2 (gametogenetin binding protein 2)
- Zglp1 (zinc finger, GATA-like protein 1)
- Spocd1 (SPOC domain containing 1)
- Cry1 (cryptochrome circadian regulator 1)
- Rpl39l (ribosomal protein L39-like)
- Rnf216 (ring finger protein 216)
- Alk (anaplastic lymphoma kinase)
- Pfn4 (profilin family, member 4)
- Acsbg1 (acyl-CoA synthetase bubblegum family member 1)
- Pramel1 (PRAME like 1)
- Ldhc (lactate dehydrogenase C)
- Ndufa13 (NADH:ubiquinone oxidoreductase subunit A13)
- Foxs1 (forkhead box S1)
- Galnt3 (polypeptide N-acetylgalactosaminyltransferase 3)
- Lgr4 (leucine-rich repeat-containing G protein-coupled receptor 4)
- Mei4 (meiotic double-stranded break formation protein 4)
- H3f4 (H3.4 histone, cluster member)
- Tnf (tumor necrosis factor)
- Kash5 (KASH domain containing 5)
- Cep63 (centrosomal protein 63)
- Ide (insulin degrading enzyme)
- Bmi1 (Bmi1 proto-oncogene, polycomb ring finger)
- Prl3c1 (prolactin family 3, subfamily c, member 1)
- Pik3cb (phosphatidylinositol-4,5-bisphosphate 3-kinase catalytic subunit beta)
- Baz1a (bromodomain adjacent to zinc finger domain 1A)
- Asb17 (ankyrin repeat and SOCS box-containing 17)
- Pias2 (protein inhibitor of activated STAT 2)
- CK137956 (cDNA sequence CK137956)
- Tmem249
- Xpo4 (exportin 4)
- Frey1 (Frey regulator of sperm-oocyte fusion 1)
- Mex3b (mex3 RNA binding family member B)
- Mast4 (microtubule associated serine/threonine kinase family member 4)
- Gal (galanin and GMAP prepropeptide)
- Lhcgr (luteinizing hormone/choriogonadotropin receptor)
- Fshr (follicle stimulating hormone receptor)
- 4930590J08Rik (RIKEN cDNA 4930590J08 gene)
- Gsx1 (GS homeobox 1)
- Tsga8 (testis specific gene A8)
- Adra1b (adrenergic receptor, alpha 1b)
- Ttll9 (tubulin tyrosine ligase-like family, member 9)
- Wfdc15a (WAP four-disulfide core domain 15A)
- Nr0b2 (nuclear receptor subfamily 0, group B, member 2)
- Ghr (growth hormone receptor)

Gene list: MP_ABNORMAL_TESTIS_PHYSIOLOGY
any functional anomaly of the male reproductive glands
Exact source: MP:0004884
